Organism: Homo sapiens
Source: ChEA3 tissue library, skin
Content: genes co-expressed with the factor in samples of this tissue

Co-expressed genes (300):
SLC14A1, MMP10, KLK3, NFKBIA, EGR4, EVX1, TRPM5, PWWP3B, ASTL, OBP2B, RP11-40B20.1, CTRB1, RP11-368J21.4, LINGO4, DUX4L16, AC017028.1, RP11-361M10.3, SHC2, IL31, BMP2, RP1-13D10.2, AF146191.8, FOXI2, RP11-386M24.5, GP9,
TBATA, RP11-393N21.1, AC005626.3, AC079325.6, AP005242.1, ASB10, OR2A12, AC016696.1, OPN1LW, IGHV1OR16-1, PROP1, TNP2, CRIPTOP5, CAPNS1P1, TSPY13P, RP11-529A4.12, REG3A, WFDC9, ENPP7P9, SPAG11A, CTD-2358C21.2, COX6B1P2, RP11-232A1.2, UBQLN1P1, RP4-630C24.1,
CTA-369K23.1, VENTXP7, IGHD3-16, RP11-81A1.8, MTCO2P32, TSPY1, CLUHP1, KLF2P3, NXPE2P1, RP11-88L20.1, RP5-1014O16.9, RP5-1014O16.1, REG1A, RPS12P10, C7orf33, RBMY2XP, RP11-627K11.5, OR8I1P, RP11-775E10.1, KRTAP10-5, PABPC1P8, CTC-369M3.1, RP11-1379J22.7, RP11-688D15.2, TRPC6P1,
RP11-131M6.3, IRF5P1, CELA1, AP000889.1, TSPY11P, ARAFP1, MTCO1P52, MARK2P14, SLC25A20P1, RTP1, CEACAM20, RP11-294C11.7, RP11-399L7.3, RP11-203M5.6, CTC-422A18.1, SIGLECL1, FEM1AP4, SAGE4P, HBBP1, MEP1AP4, RP11-12A20.8, OR4A13P, MRPS16P2, FKBP4P8, PGBD4P1,
RP11-747H12.1, WASF1P1, OR10D5P, RP11-432M8.5, RP11-8L8.1, RP11-597A11.3, RP11-478C6.1, RP5-1025A1.2, OR5J1P, RP11-632K21.6, OR5G1P, FGF21, CD177P1, LCNL1, OR13A1, RP11-598O8.1, AC026369.1, ZNF847P, RPL6P5, RP11-548K12.5, MTCO1P30, USP17L11, GPR139, CICP8, TLR9,
OR2M5, TRPC7, C20orf173, OR5B2, OR2T7, MMP26, GPR152, TRBV15, SRMP1, CACNG3, OR10C1, SBK3, UPK3A, RP11-438O11.1, ATP5F1AP4, CDC14C, MTND4P2, TSPY8, AC130360.7, CH507-9B2.2, RPS29P26, OR1P1, AC136616.3, RP11-14I2.2, MOXD2P,
CICP24, KRTAP29-1, LL22NC03-84E4.13, RP11-146P2.1, OR5T2, KRT18P16, RP11-419N10.5, DUX4L52, RP1-202I21.3, CEACAMP5, RP3-369A17.2, SIGLEC28P, GRPEL2P3, SLC29A4P2, MC3R, CICP17, CH507-254M2.6, NANOS2, YBX1P5, RHO, OR8D4, ATP6V1G1P2, SALL1P1, SIX6, TKTL2,
PHB1P20, NBPF21P, OR8K2P, PRR23D1, RP3-406A7.1, IGHVIV-44-1, OR2L9P, RBMY1A1, CACNG2, AC026150.6, RP11-147B8.4, HTR3C, RP11-670N15.2, SPANXN1, IGKV1D-37, OR2AE1, NDUFA3P6, Z95704.3, IGKV2-23, RP11-310K10.1, LL22NC03-23C6.15, IMMP1LP3, HCG22, CTC-260E6.7, CTB-60E11.11,
FAM90A24, PRR23D2, CDK2AP2P2, GABRB2, CIB3, OR56A4, ANHX, PTBP1P, AC018865.5, AOX3P, IGHV3-76, CTD-2557P19.4, AC006335.6, ABHD17AP8, MMP7, USP17L10, TUBA5P, RP11-1236K1.8, RP11-665E10.1, IL25, PGA4, PPP1R10P1, GLDCP1, CT476828.21, CT476828.5,
REG3G, ITIH1, CBLN2, OR52Y1P, VN1R32P, RP11-504E21.1, TTTY25P, MUC2, CLEC4GP1, MMP20, RP11-321E2.6, ARF1P1, RP11-432M8.21, AC018712.2, CYP4A26P, HEATR9, CLUHP5, NPAP1P7, RP11-91K8.4, DMP1, OR13Z1P, TSPY12P, REG4, KRT125P, NXPH3,
OPN4, OPALIN, RP11-45H22.1, RP11-169D4.3, RP11-293F5.8, CTD-2267D19.7, ISM2, CNBD1, OR6Y1, RP11-134E15.1, CDY2B, OR7E96P, TUBB7P, DPPA2P4, RP11-368M16.6, OR5AN2P, RP11-92C4.4, NBEAP1, PRSS29P, RP11-1315F8.2, CDY7P, RP1-298M8.1, RP11-432M8.4, RP11-812E19.12, PPDPFL,
RP11-960H2.1, RP11-404G16.2, ANKRD60, RNASEH1P1, IGKV2D-14, CA5AP1, CKS1BP5, COX4I2, RP11-507F16.1, HNRNPA1P9, GOLGA8Q, RP11-1100L3.4, RETNLB, RP11-449D8.3, MRPS31P1, ARHGAP23P1, RP11-632K20.6, OR5AP2, OR7E93P, RP11-420K14.2, KCNK10, AC079780.3, HNRNPA3P5, ATG3P1, OR3B1P

Transcription factor: FOXI1 (forkhead box I1)
